microRNA set: ESCRT-0 complex (GO:0033565)
Species: Mus musculus
Database: miEAA, GO Annotations indirect mature

microRNAs (8):
mmu-miR-10a-5p, mmu-miR-10b-5p, mmu-miR-136-5p, mmu-miR-19b-3p, mmu-miR-301b-3p, mmu-miR-339-5p, mmu-miR-665-3p, mmu-miR-706
